Organism: Gallus gallus
Source: miEAA, miRBase Cluster precursor

microRNAs (3):
gga-mir-7479-1, gga-mir-7479-2, gga-mir-7479-3

microRNA set: chrZ 60814498 60825913
